# decreased hepatocyte proliferation

Organism: Mus musculus
Source: Mouse Genome Informatics, Mammalian Phenotype annotations of single-gene genotypes

reduction in the expansion rate of the hepatocyte cell population by cell division

Genes whose perturbation gives this phenotype (27):
- Cdk2 (cyclin dependent kinase 2): Cdk2<tm1Kald>/Cdk2<tm1Kald> PMID:18787066
- Gfer (growth factor, augmenter of liver regeneration): Gfer<tm1(KOMP)Mbp>/Gfer<+> PMID:25977511
- Jun (Jun proto-oncogene, AP-1 transcription factor subunit): Jun<tm1Wag>/Jun<tm1Wag> PMID:10352021
- Rxra (retinoid X receptor alpha): Rxra<tm1Rev>/Rxra<tm1Rev> PMID:7926783
- Mgat3 (mannoside acetylglucosaminyltransferase 3): Mgat3<tm1Pst>/Mgat3<tm1Pst> PMID:14633700
- Cav1 (caveolin 1, caveolae protein): Cav1<tm1Kur>/Cav1<tm1Kur> PMID:16973879
- Il6ra (interleukin 6 receptor, alpha): Il6ra<tm1.2Jcbr>/Il6ra<tm1.2Jcbr> PMID:23954788
- Ercc1 (excision repair cross-complementing rodent repair deficiency, complementation group 1): Ercc1<tm1Jhjh>/Ercc1<tm1Jhjh> PMID:17183314
- fpw: fpw/fpw PMID:19513787
- Prox1 (prospero homeobox 1): Prox1<tm1Gco>/Prox1<tm1Gco> PMID:10888866
- Xbp1 (X-box binding protein 1): Xbp1<tm1Glm>/Xbp1<tm1Glm> PMID:10652269
- Cdk5rap3 (CDK5 regulatory subunit associated protein 3): Cdk5rap3<tm1b(EUCOMM)Hmgu>/Cdk5rap3<tm1b(EUCOMM)Hmgu> PMID:30635284
- Reg2 (regenerating islet-derived 2): Reg2<tm1Lchr>/Reg2<tm1Lchr> PMID:17133485
- Cebpa (CCAAT/enhancer binding protein alpha): Cebpa<tm1Timc>/Cebpa<tm1Timc> PMID:20516642
- Ccdc134 (coiled-coil domain containing 134): Ccdc134<tm1.2Jhua>/Ccdc134<tm1.2Jhua> PMID:29115376
- Fah (fumarylacetoacetate hydrolase): Fah<tm1Mgo>/Fah<tm1Mgo> PMID:18598944
- C3 (complement component 3): C3<tm1Crr>/C3<tm1Crr> PMID:19620784
- Dennd1a (DENN domain containing 1A): Dennd1a<em1Jgfu>/Dennd1a<em1Jgfu> PMID:30884041
- Sel1l (sel-1 suppressor of lin-12-like (C. elegans)): Sel1l<Gt(CA0017)Wtsi>/Sel1l<Gt(CA0017)Wtsi> PMID:20170518
- Slc20a1 (solute carrier family 20, member 1): Slc20a1<tm1.2Lbek>/Slc20a1<tm1.2Lbek> PMID:20161774
- Colgalt1 (collagen beta(1-O)galactosyltransferase 1): Colgalt1<tm1.1Gpt>/Colgalt1<tm1.1Gpt> PMID:31759980
- Sptbn1 (spectrin beta, non-erythrocytic 1): Sptbn1<tm1Mish>/Sptbn1<+> PMID:18263735
- Nr1i2 (nuclear receptor subfamily 1, group I, member 2): Nr1i2<tm1Sakl>/Nr1i2<tm1Sakl> PMID:19815629
- Adamts7 (ADAM metallopeptidase with thrombospondin type 1 motif 7): Adamts7<tm1a(KOMP)Wtsi>/Adamts7<tm1a(KOMP)Wtsi> PMID:25843683
- Slc39a14 (solute carrier family 39 (zinc transporter), member 14): Slc39a14<tm1Lex>/Slc39a14<tm1Lex> PMID:22374166
- Nfe2l2 (nuclear factor, erythroid derived 2, like 2): Nfe2l2<tm1Ywk>/Nfe2l2<tm1Ywk> PMID:18059474
- Ccndbp1 (cyclin D-type binding-protein 1): Ccndbp1<tm1Riet>/Ccndbp1<tm1Riet> PMID:17256742

Identifier: MP:0004001
Synonyms: reduced hepatocyte proliferation
Parent terms: is a decreased cell proliferation; is a abnormal hepatocyte physiology
